# PMC9508118-42003 2022 3857 MOESM6 ESM.xlsx-g-Classification Of Camel SON Basal Genes - Ion Channels SON

Organism: Homo sapiens
Source: Enrichr library Rummagene transcription factors
Set type: gene sets mined from supplementary tables of open-access papers
Resource: https://rummagene.com/

Genes (259):
ANO1, AQP11, AQP2, AQP3, AQP4, AQP5, AQP6, AQP7, AQP7B, AQP7P3, AQP8, AQP9, ASIC1, ASIC2, ASIC3, CACNA1A, CACNA1B, CACNA1C, CACNA1D, CACNA1E, CACNA1F, CACNA1G, CACNA1H, CACNA1I, CACNA1S,
CATSPER1, CATSPER2, CATSPER3, CATSPER4, CFTR, CHRFAM7A, CHRNA1, CHRNA10, CHRNA2, CHRNA3, CHRNA4, CHRNA5, CHRNA6, CHRNA7, CHRNA9, CHRNB1, CHRNB2, CHRNB3, CHRNB4, CHRND, CHRNE, CHRNG, CLCN1, CLCN2, CLCN3,
CLCN4, CLCN5, CLCN6, CLCN7, CLCNKA, CLCNKB, CNGA1, CNGA2, CNGA3, CNGA4, CNGB3, GABRA1, GABRA2, GABRA3, GABRA4, GABRA5, GABRA6, GABRB1, GABRB2, GABRB3, GABRD, GABRE, GABRG1, GABRG2, GABRG3,
GABRP, GABRQ, GABRR1, GABRR2, GABRR3, GJA1, GJA10, GJA3, GJA4, GJA5, GJA8, GJB1, GJB2, GJB3, GJB4, GJB5, GJB6, GJC1, GJC2, GJC3, GJD2, GJE1, GLRA1, GLRA2, GLRA3,
GLRB, GRIA1, GRIA2, GRIA3, GRIA4, GRID1, GRID2, GRIK1, GRIK2, GRIK3, GRIK4, GRIK5, GRIN1, GRIN2A, GRIN2B, GRIN2C, GRIN2D, GRIN3A, GRIN3B, HCN1, HCN3, HCN4, HTR3A, HTR3B, HVCN1,
ITPR1, ITPR2, ITPR3, KCNA1, KCNA10, KCNA2, KCNA3, KCNA4, KCNA5, KCNA6, KCNA7, KCNB1, KCNB2, KCNC1, KCNC2, KCNC4, KCND1, KCND2, KCND3, KCNG1, KCNG2, KCNG3, KCNG4, KCNH2, KCNH3,
KCNH4, KCNH5, KCNH6, KCNH7, KCNH8, KCNJ1, KCNJ10, KCNJ11, KCNJ13, KCNJ14, KCNJ15, KCNJ16, KCNJ2, KCNJ3, KCNJ4, KCNJ5, KCNJ6, KCNJ8, KCNJ9, KCNK1, KCNK10, KCNK12, KCNK13, KCNK15, KCNK16,
KCNK18, KCNK2, KCNK3, KCNK4, KCNK5, KCNK6, KCNK7, KCNK9, KCNMA1, KCNN1, KCNN2, KCNN3, KCNN4, KCNQ1, KCNQ2, KCNQ3, KCNQ4, KCNQ5, KCNS2, KCNS3, KCNT1, KCNT2, KCNU1, KCNV1, KCNV2,
MCOLN1, MCOLN2, MCOLN3, MIP, NALCN, ORAI1, ORAI2, ORAI3, P2RX1, P2RX2, P2RX3, P2RX4, P2RX6, P2RX7, PANX1, PANX2, PANX3, PIEZO1, PIEZO2, PKD2, PKD2L1, PKD2L2, RYR2, RYR3, SCN10A,
SCN11A, SCN1A, SCN2A, SCN3A, SCN4A, SCN5A, SCN8A, SCN9A, SCNN1A, SCNN1B, SCNN1G, TPCN1, TPCN2, TRPA1, TRPC1, TRPC3, TRPC4, TRPC5, TRPC6, TRPC7, TRPM1, TRPM2, TRPM3, TRPM4, TRPM5,
TRPM6, TRPM7, TRPM8, TRPV1, TRPV2, TRPV3, TRPV4, TRPV5, TRPV6

Study: PMC9508118
